HRC (Homo sapiens): relations recorded in MSigDB transcription factor motif sets

HRC has its expression controlled by ESRRA; MAZ; MEF2A; MYOG; NF1; REPIN1; TBP; TCF3; TFAP4.